Organism: Aspergillus nidulans FGSC A4
Source: Gene Ontology annotations
Aspect: molecular function
Evidence codes: IEA electronic annotation

Genes annotated directly (1):
- rai1: enables, IEA

GO term: 5'-hydroxyl dinucleotide hydrolase activity
Catalysis of the hydrolysis of phosphodiester bonds in 5'OH-RNA according to the reaction 5'OH-NpN-RNA + H20 = 5'OH-NpN + 5'P-RNA, where NpN represents a dinucleotide.
Identifier: GO:0140432
Parent terms: is a RNA exonuclease activity
